# HISTIOCYTIC LYMPHOMA CELL

Organism: Homo sapiens
Source: Enrichr library TISSUES Curated 2025
Set type: genes or proteins expressed in a tissue or cell type
Resource: https://tissues.jensenlab.org/Search

Genes (10):
- CLEC2A (C-type lectin domain family 2 member A)
- CXCL2 (C-X-C motif chemokine ligand 2)
- CXCL3 (C-X-C motif chemokine ligand 3)
- EHMT2 (euchromatic histone lysine methyltransferase 2)
- GIMAP5 (GTPase, IMAP family member 5)
- HBEGF (heparin binding EGF like growth factor)
- IL1B (interleukin 1 beta)
- SEPSECS (Sep (O-phosphoserine) tRNA:Sec (selenocysteine) tRNA synthase)
- SNTB1 (syntrophin beta 1)
- YWHAE (tyrosine 3-monooxygenase/tryptophan 5-monooxygenase activation protein epsilon)
